Organism: Homo sapiens
Source: Gene Ontology annotations
Aspect: biological process
Evidence codes: IBA biological aspect of ancestor; IDA direct assay; IEA electronic annotation; IMP mutant phenotype; ISS sequence or structural similarity

Genes annotated directly (10):
- ATP9A (ATPase phospholipid transporting 9A): involved in, IMP PMID:27733620
- DNAJC13 (DnaJ heat shock protein family (Hsp40) member C13): involved in, IMP PMID:18256511
- INPP5F (inositol polyphosphate-5-phosphatase F): involved in, IMP PMID:25869669; IBA; IEA
- NDRG4 (NDRG family member 4): involved in, IEA
- PLA2G3 (phospholipase A2 group III): involved in, IMP PMID:20393563
- POPDC1 (popeye domain cAMP effector 1): involved in, IEA
- RAB11A (RAB11A, member RAS oncogene family): involved in, IDA PMID:20026645
- RAB11B (RAB11B, member RAS oncogene family): involved in, ISS; IEA
- RAB11FIP3 (RAB11 family interacting protein 3): involved in, IMP PMID:20026645
- SH3TC2 (SH3 domain and tetratricopeptide repeats 2): involved in, IMP PMID:20028792

Further genes annotated to more specific terms (14):
- GRIPAP1 (GRIP1 associated protein 1)
- ARHGAP1 (Rho GTPase activating protein 1)
- MTMR4 (myotubularin related protein 4)
- SORL1 (sortilin related receptor 1)
- EHD2 (EH domain containing 2)
- ACTN2 (actinin alpha 2)
- EHD1 (EH domain containing 1)
- AKAP5 (A-kinase anchoring protein 5)
- ZDHHC2 (zDHHC palmitoyltransferase 2)
- ALDH7A1 (aldehyde dehydrogenase 7 family member A1)
- ARHGAP44 (Rho GTPase activating protein 44)
- ARHGAP8 (Rho GTPase activating protein 8)
- EIPR1 (EARP complex and GARP complex interacting protein 1)
- PLA2G4E (phospholipase A2 group IVE)

GO term: regulation of endocytic recycling
Any process that modulates the frequency, rate or extent of endocytic recycling.
Identifier: GO:2001135
Parent terms: is a regulation of intracellular transport; is a regulation of vesicle-mediated transport
Regulates: regulates endocytic recycling
Child terms with annotated genes: regulation of endosome to plasma membrane protein transport (5); negative regulation of endocytic recycling (4); positive regulation of endocytic recycling (8)
